# pancreas_Rogers06_10genes_X3P-arrays

Organism: Homo sapiens
Source: GeneSigDB
Tissue: Pancreas
Study organism: Human
Platform: multiple platforms
Source paper: PMID 17012836, Table41

Table 4 Select RNAs increased in the pancreas juice of patients with pancreas cancer vs. those without cancer using X3P arrays

Genes (7):
CRP, CXCL8, CXCR4, FGB, IFITM1, NNMT, SERPINA1
